NSP adaptor proteins
Homo sapiens, HGNC gene groups

References: PMID:10187783.

Identifier: HGNC group 1562

Members (3):
- BCAR3 (BCAR3 adaptor protein, NSP family member)
- SH2D3A (SH2 domain containing 3A)
- SH2D3C (SH2 domain containing 3C)
